Organism: Mus musculus
Source: MSigDB 2026.2.Mm, GO biological process

Members (78):
Abitram Ppp1r16b Fgd4 Nsf Cdc42 Arhgef4 Rab17 Sh3bp1 Prkcd Dpysl3 Cd2ap Wasl Fscn1 Fgd3 Myo3b Arf6 Ccr7 Fnbp1l Espn Arhgap44 Ppp1r9a Tgfb3 Myo10 Rhoq Gap43
Fmr1 Myo3a Vasp Nrp1 Cnp Ppp1r9b Prkcq Rac1 Zmynd8 S1pr2 Ttyh1 Arap1 Plppr5 Arpc2 Stau2 Itgb4 Spata13 Neurl1a Dnm3 Srf Itga6 Nlgn1 Ezr Ephb2 Ccl21b
Fgd2 Srgap2 Nrxn1 Tenm2 Spef1 Rab5a Trpm2 Ccl21a Spag6l Ripor2 Mien1 Tgfbr1 Palm Fmnl3 Dock11 Dbn1 Actr3 Daam2 Cln3 Rab3ip Gpm6a Fgd1 Rala Pik3r1 Vstm5
Agrn Baiap2 Dmtn

Set: GOBP_FILOPODIUM_ASSEMBLY
filopodium assembly
Exact source: GO:0046847
